Organism: Homo sapiens
Source: Human Phenotype Ontology gene annotations

Genes with this phenotype in their diseases (1):
- NDP (norrin cystine knot growth factor NDP): exudative vitreoretinopathy 2, X-linked (OMIM:305390)

Phenotype: Subretinal exudate
A type of retinal exudate located in the subretinal space between the sensory retina and the retinal pigment epithelium.
Identifier: HP:0011532
Parent terms: is a Retinal exudate
